HP_THICKENED_GLOMERULAR_BASEMENT_MEMBRANE
Homo sapiens, MSigDB 2026.2.Hs, Human Phenotype Ontology

Thickened glomerular basement membrane. Prominent glomerular basement membrane (GBM), reflecting an increase in thickness (subjective estimate) of the basal lamina of the glomerulus of the kidney. [https://orcid.org/0000-0002-0736-9199]

Exact source: HP:0004722

Members (12):
- CD151 (CD151 molecule (Raph blood group))
- CEP83 (centrosomal protein 83)
- CFH (complement factor H)
- COL4A3 (collagen type IV alpha 3 chain)
- COL4A4 (collagen type IV alpha 4 chain)
- COL4A5 (collagen type IV alpha 5 chain)
- DGKE (diacylglycerol kinase epsilon)
- GATA3 (GATA binding protein 3)
- LMX1B (LIM homeobox transcription factor 1 beta)
- NOS1AP (nitric oxide synthase 1 adaptor protein)
- RNU7-1 (RNA, U7 small nuclear 1)
- UMOD (uromodulin)
